frontometaphyseal dysplasia
Xenopus tropicalis, Alliance of Genome Resources disease annotations

An otopalatodigital syndrome spectrum disorder characterized by abnormal ossification and skeletal patterning of the axial and appendicular skeleton, facial dysmorphism, urogenital anomalies, and hearing loss.

Identifier: DOID:0111785
Synonyms: FMD
Parent terms: is a otopalatodigital syndrome spectrum disorder
Child terms with annotated genes: frontometaphyseal dysplasia 1 (1); frontometaphyseal dysplasia 2 (1)
Evidence codes: IEA electronic annotation

Associated genes (1):
- map3k7 (mitogen-activated protein kinase kinase kinase 7): implicated via orthology, IEA based on MAP3K7 (Hsa)

Further genes annotated to more specific terms (1):
flna
